microRNA: gga-miR-1777
Species: Gallus gallus
Database: miRDB v6.0
Method: targets predicted by MirTarget, scored from 50 to 100; a score above 80 is most likely real

Predicted targets, score 80 to 90 (1):
- C7orf62 (C7orf62 homolog)

Predicted targets, score 90 to 100 (1):
- IGF2 (insulin like growth factor 2)

Transcript models since retired from RefSeq, score 80 or more (1):
XM_015286525
